Organism: Caenorhabditis elegans
Source: WormEnrichr library Coexpression Predicted GO Biological Process 2018
Set type: genes predicted for the term from their co-expression with genes already linked to it

Genes (43):
ekl-4 mig-2 ani-1 eif-2D pig-1 hel-1 top-1 sld-5 hcp-6 tag-72 hst-6 dpy-27 cdk-4 let-49 pbrm-1 pola-1 ced-9 his-72 cfim-1 cdl-1 ddl-1 sam-4 met-1 madf-2 zen-4
ced-4 hpr-9 wrm-1 pole-4 mdt-20 hmp-1 elof-1 panl-3 hmg-1.1 mys-1 mbk-2 mes-4 gfl-1 bub-3 spdl-1 dpff-1 let-418 pen-2

Gene set: post-Golgi vesicle-mediated transport (GO:0006892)
